Organism: Homo sapiens
Source: Gene Ontology annotations
Aspect: biological process
Evidence codes: IBA biological aspect of ancestor; IDA direct assay; IEA electronic annotation; IMP mutant phenotype; TAS traceable author statement

Genes annotated directly (10):
- PTGS2 (prostaglandin-endoperoxide synthase 2): involved in, TAS
- ALOXE3: involved in, IDA PMID:20921226; TAS; IBA; IEA
- GPX4 (glutathione peroxidase 4): involved in, IDA PMID:11115402; IBA
- ALOX12B (arachidonate 12-lipoxygenase, 12R type): involved in, IMP PMID:15629692; IDA PMID:21558561; IBA; IEA
- ALOX15B (arachidonate 15-lipoxygenase type B): involved in, IBA; IEA
- ALOX12 (arachidonate 12-lipoxygenase, 12S type): involved in, IDA PMID:8319693; IBA; IEA
- ALOX5 (arachidonate 5-lipoxygenase): involved in, TAS; IBA
- GPX1 (glutathione peroxidase 1): involved in, IDA PMID:11115402
- HPGD (15-hydroxyprostaglandin dehydrogenase): involved in, TAS PMID:15581601
- ALOX15 (arachidonate 15-lipoxygenase): involved in, IDA PMID:1944593; IDA PMID:23242647; TAS; IBA; 1 more

GO term: lipoxygenase pathway
The chemical reactions and pathways by which an unsaturated fatty acid (such as arachidonic acid or linolenic acid) is converted to other compounds, and in which the first step is hydroperoxide formation catalyzed by lipoxygenase.
Identifier: GO:0019372
Parent terms: is a fatty acid metabolic process; is a icosanoid metabolic process
